Organism: Rattus norvegicus
Source: Reactome, Enrichment Map gene sets
Note: members projected from human orthologs

Genes (10):
Calm3, Dlg1, Dlg3, Dlg4, Grik1, Grik2, Grik3, Grik4, Grik5, Ncald

Pathway: Activation of kainate receptors upon glutamate binding
Identifier: 10185683
